Organism: Homo sapiens
Source: Enrichr library lncHUB lncRNA Co-Expression
Set type: genes whose expression correlates most with the named gene across public RNA-seq samples
Resource: https://amp.pharm.mssm.edu/lnchub/

Genes (100):
- EPAS1 (endothelial PAS domain protein 1)
- CYYR1 (cysteine and tyrosine rich 1)
- PECAM1 (platelet and endothelial cell adhesion molecule 1)
- FLT1 (fms related receptor tyrosine kinase 1)
- AFAP1L1 (actin filament associated protein 1 like 1)
- TLR3 (toll like receptor 3)
- RGS5 (regulator of G protein signaling 5)
- FAM114A2 (family with sequence similarity 114 member A2)
- RAPGEF2 (Rap guanine nucleotide exchange factor 2)
- HECW2 (HECT, C2 and WW domain containing E3 ubiquitin protein ligase 2)
- PREPL (prolyl endopeptidase like)
- BCL6B (BCL6B transcription repressor)
- CALCRL (calcitonin receptor like receptor)
- PLVAP (plasmalemma vesicle associated protein)
- ESM1 (endothelial cell specific molecule 1)
- SEC14L1 (SEC14 like lipid binding 1)
- CREBRF (CREB3 regulatory factor)
- ECSCR (endothelial cell surface expressed chemotaxis and apoptosis regulator)
- ITGA1 (integrin subunit alpha 1)
- CDH5 (cadherin 5)
- ARHGAP24 (Rho GTPase activating protein 24)
- STARD8 (StAR related lipid transfer domain containing 8)
- TGFBR2 (transforming growth factor beta receptor 2)
- KLF9 (KLF transcription factor 9)
- SNX29 (sorting nexin 29)
- PRKAR1A (protein kinase cAMP-dependent type I regulatory subunit alpha)
- GIMAP6 (GTPase, IMAP family member 6)
- FZD4 (frizzled class receptor 4)
- NRP1 (neuropilin 1)
- SETD3 (SET domain containing 3, actin N3(tau)-histidine methyltransferase)
- ENPEP (glutamyl aminopeptidase)
- FBXL5 (F-box and leucine rich repeat protein 5)
- POLK (DNA polymerase kappa)
- PEAR1 (platelet endothelial aggregation receptor 1)
- EMCN (endomucin)
- NR3C1 (nuclear receptor subfamily 3 group C member 1)
- MFAP3 (microfibril associated protein 3)
- LDB2 (LIM domain binding 2)
- ARHGEF15 (Rho guanine nucleotide exchange factor 15)
- ESAM (endothelial cell adhesion molecule)
- MINDY2 (MINDY lysine 48 deubiquitinase 2)
- NRIP2 (nuclear receptor interacting protein 2)
- ARHGAP42 (Rho GTPase activating protein 42)
- RCBTB2 (RCC1 and BTB domain containing protein 2)
- MYO9A (myosin IXA)
- MMRN2 (multimerin 2)
- INSR (insulin receptor)
- DNAJB14 (DnaJ heat shock protein family (Hsp40) member B14)
- HCFC2 (host cell factor C2)
- LYSMD3 (LysM domain containing 3)
- PDGFD (platelet derived growth factor D)
- GIMAP8 (GTPase, IMAP family member 8)
- S1PR1 (sphingosine-1-phosphate receptor 1)
- PURA (purine rich element binding protein A)
- MYCT1 (MYC target 1)
- NPHP3-ACAD11 (NPHP3-ACAD11 readthrough (NMD candidate))
- CLEC14A (C-type lectin domain containing 14A)
- EXOC3L2 (exocyst complex component 3 like 2)
- ZNF366 (zinc finger protein 366)
- PTPRG (protein tyrosine phosphatase receptor type G)
- ROBO4 (roundabout guidance receptor 4)
- CEP120 (centrosomal protein 120)
- APOLD1 (apolipoprotein L domain containing 1)
- CTSO (cathepsin O)
- TM4SF18 (transmembrane 4 L six family member 18)
- DYSF (dysferlin)
- FLT4 (fms related receptor tyrosine kinase 4)
- JAK1 (Janus kinase 1)
- GRB10 (growth factor receptor bound protein 10)
- DIPK2B (divergent protein kinase domain 2B)
- ETS1 (ETS proto-oncogene 1, transcription factor)
- KDR (kinase insert domain receptor)
- SNRK (SNF related kinase)
- TIE1 (tyrosine kinase with immunoglobulin like and EGF like domains 1)
- DLL4 (delta like canonical Notch ligand 4)
- ARHGEF12 (Rho guanine nucleotide exchange factor 12)
- CD93 (CD93 molecule)
- PKD2 (polycystin 2, transient receptor potential cation channel)
- ENG (endoglin)
- ADGRL4 (adhesion G protein-coupled receptor L4)
- CPEB4 (cytoplasmic polyadenylation element binding protein 4)
- GPR4 (G protein-coupled receptor 4)
- MEF2A (myocyte enhancer factor 2A)
- LRRC70 (leucine rich repeat containing 70)
- PJA2 (praja ring finger ubiquitin ligase 2)
- CPEB2 (cytoplasmic polyadenylation element binding protein 2)
- VWF (von Willebrand factor)
- PICALM (phosphatidylinositol binding clathrin assembly protein)
- CREBL2 (cAMP responsive element binding protein like 2)
- PCDH12 (protocadherin 12)
- PALM2AKAP2 (PALM2 and AKAP2 fusion)
- TEK (TEK receptor tyrosine kinase)
- ARL15 (ARF like GTPase 15)
- CRIM1 (cysteine rich transmembrane BMP regulator 1)
- C5orf24 (chromosome 5 open reading frame 24)
- FHL5 (four and a half LIM domains 5)
- NOTCH4 (notch receptor 4)
- ANO6 (anoctamin 6)
- SCARF1 (scavenger receptor class F member 1)
- SLC25A30 (solute carrier family 25 member 30)

Set: SNRK-AS1
